GO term: positive regulation of GTPase activity
Species: Candida tropicalis MYA-3404
Database: Gene Ontology annotations
Description: Any process that activates or increases the activity of a GTPase.
Identifier: GO:0043547
Synonyms: up regulation of GTPase activity; up-regulation of GTPase activity; upregulation of GTPase activity
Parent terms: is a regulation of GTPase activity; is a positive regulation of hydrolase activity
Aspect: biological process
Evidence codes: IEA electronic annotation

Genes annotated directly (1):
- TSC2 (Tsc2p): acts upstream of or within, IEA
